Organism: Rattus norvegicus
Source: miEAA, SM2miR mature

microRNAs (12):
rno-miR-327, rno-miR-494-3p, rno-miR-342-3p, rno-miR-153-3p, rno-miR-29c-3p, rno-miR-503-5p, rno-miR-409a-5p, rno-miR-363-3p, rno-miR-542-3p, rno-miR-298-5p, rno-miR-374-5p, rno-miR-370-3p

microRNA set: Acetaminophen
